Gene set: Hermansky-Pudlak syndrome without pulmonary fibrosis ORPHA:231512
Species: Homo sapiens
Database: Enrichr library Orphanet Augmented 2021
Set type: genes associated with a disease
Resource: http://www.orphadata.org/

Genes (103):
BORA XRN2 ASB7 GOLPH3 AL022067 TOR1B GTF2E1 CBFB SLC30A6 RFX5 EFL1 GTF2H1 AFG2B UNC93B1 PI4K2B DCPH1 SLC71A2 CPSF3 NUP98 ABRAXAS2 ACTR3 HEXB SEC23B IKBKE R3HCC1L
SPTY2D1 ZNF845 C1GALT1C1 GNS HPS5 AP4E1 PDCD6IP ESYT1 WDR1 C3orf38 M6PR MGAT2 TMEM102 INTS5 FASTKD3 ZNF217 TMX1 DBR1 TGDS ZNF79 MCMBP CMTR2 NIPA2 GTF2E2 NAT1
PIK3R4 ZBTB6 LRR1 VPS18 CMTM6 SLC61A1 FAM91A1 B3GNT2 EDEM1 STT3B PARN UHMK1 ZDHHC5 HPS3 CCDC134 SMG8 CAP1 EDEM2 COPB1 WASHC4 TM9SF2 CLP1 NSMAF NCK1 HNRNPF
PARP4 GDI2 ZKSCAN4 RP2 SHLD2 WASHC5 ENTPD7 TRAM1 KTI12 MICB RPN1 PGM2 TRIM21 RECQL ERI1 SOAT1 HPS6 AP3B1 ADPGK CAPZA1 IQGAP1 ZW10 WDR53 ARPC3 GLE1
ALG2 SPTLC1 MOB1A
